Organism: Homo sapiens
Source: Harmonizome dataset DisGeNET Gene-Phenotype Associations
Set type: phenotype
Association: gene-phenotype associations curated from genetic association studies
Measurement: genetic association by data aggregation from genome-wide association and other genetic association studies

Genes (12):
- SDHA (succinate dehydrogenase complex flavoprotein subunit A)
- RTTN (rotatin)
- SDHD (succinate dehydrogenase complex subunit D)
- GATA6 (GATA binding protein 6)
- SDHAF1 (succinate dehydrogenase complex assembly factor 1)
- LARP7 (La ribonucleoprotein 7, transcriptional regulator)
- KYNU (kynureninase)
- CWF19L1 (CWF19 like cell cycle control factor 1)
- MITF (melanocyte inducing transcription factor)
- SDHB (succinate dehydrogenase complex iron sulfur subunit B)
- MAGEL2 (MAGE family member L2)
- DDX3X (DEAD-box helicase 3 X-linked)

Set: Mild Microcephaly
Link: https://www.disgenet.org/browser/0/1/0/C1836806
